# silencing: absent

Organism: Saccharomyces cerevisiae S288C
Source: Saccharomyces Genome Database phenotype annotations

Repression of transcription by altering the structure of chromatin, e.g. by conversion of large regions of DNA into an inaccessible state often called heterochromatin.

Genes whose perturbation gives this phenotype (7):
- BRE1 (E3 ubiquitin-protein ligase BRE1): null, classical genetics PMID:12535539
- NET1 (Net1p): null, classical genetics, loss of rDNA silencing PMID:10219245
- RAD6 (E2 ubiquitin-conjugating protein RAD6): conditional, classical genetics, permissive temperature (30°C), absence of silencing at telomeres containing URA3 integrated at the end of chrVII and ADE2 integrate PMID:10803884; null, classical genetics, absence of silencing at telomeres containing URA3 integrated at the end of chrVII and ADE2 integrate PMID:10803884; null, classical genetics PMID:12535539
- SET1 (histone methyltransferase SET1): null, classical genetics PMID:12535539
- SIR1 (Sir1p): reduction of function, classical genetics PMID:11090616
- SIR2 (NAD-dependent histone deacetylase SIR2): reduction of function, classical genetics, telomeric silencing and mating-type silencing defective PMID:18775325; conditional, classical genetics, permissive temperature (25°C), telomeric silencing is defective at both 25 deg C and 37 deg C PMID:18845844
- SUM1 (Sum1p): null, classical genetics PMID:16077008
